Gymnorhina tibicen: curated Gene Ontology annotations
Source: UniProt-GOA
Evidence codes: ISS sequence or structural similarity

mitochondrial inner membrane (cellular component, GO:0005743)
- MT-CYB (Cytochrome b): located in, ISS
